# Warsaw breakage syndrome

Organism: Homo sapiens
Source: GenCC gene-disease validity submissions

Genes (1):
- DDX11 (DEAD/H-box helicase 11): definitive (autosomal recessive, ClinGen) PMID:20137776 PMID:23033317; strong (autosomal recessive, Labcorp Genetics (formerly Invitae)) PMID:17611414 PMID:20137776; supportive (autosomal dominant, Orphanet) PMID:20137776 PMID:23033317; definitive (autosomal recessive, G2P) PMID:20137776 PMID:23033317; 1 more

Identifier: MONDO:0013252
